# cellular response to increased oxygen levels

Organism: Bos taurus
Source: Gene Ontology annotations
Aspect: biological process
Evidence codes: IEA electronic annotation; ISS sequence or structural similarity

Any process that results in a change in state or activity of a cell (in terms of movement, secretion, enzyme production, gene expression, etc.) as a result of a stimulus reflecting an increase in the level of oxygen.

Genes annotated directly (2):
- ATP6V0D1 (ATPase H+ transporting V0 subunit d1): involved in, IEA; ISS
- ATP6V1G1 (ATPase H+ transporting V1 subunit G1): involved in, ISS; IEA

Genes annotated directly: involved in, ISS (4):
- ATP6AP1 (ATPase H+ transporting accessory protein 1)
- ATP6V1A (ATPase H+ transporting V1 subunit A)
- VMA22 (vacuolar ATPase assembly factor VMA22)
- ATP6V0A2 (ATPase H+ transporting V0 subunit a2)

Further genes annotated to more specific terms (1):
- FOXO1 (forkhead box O1)

Identifier: GO:0036295
Synonyms: cellular response to raised oxygen levels
Parent terms: is a response to increased oxygen levels; is a cellular response to oxygen levels
Child terms with annotated genes: cellular response to hyperoxia (1)
